Tryptophanuria
Homo sapiens, Human Phenotype Ontology gene annotations

An increased concentration of tryptophan in the urine.

Identifier: HP:0003361
Synonyms: High urine tryptophan levels
Parent terms: is a Increased aromatic amino acid level in urine

Genes with this phenotype in their diseases (1):
- TDO2 (tryptophan 2,3-dioxygenase): Hypertryptophanemia (ORPHA:2224, very frequent); familial hypertryptophanemia (OMIM:600627)
